CCF-STTG1
Homo sapiens, Harmonizome dataset COSMIC Cell Line Gene CNV Profiles

Set type: cell line
Association: gene-cell line associations by copy number variation of gene across cell lines
Measurement: copy number variation by microarray

High copy number (15):
- C6orf132 (chromosome 6 open reading frame 132)
- GUCA1B (guanylate cyclase activator 1B)
- GUCA1A (guanylate cyclase activator 1A)
- MED20 (mediator complex subunit 20)
- BYSL (bystin like)
- USP49 (ubiquitin specific peptidase 49)
- MRPS10 (mitochondrial ribosomal protein S10)
- CCND3 (cyclin D3)
- TAF8 (TATA-box binding protein associated factor 8)
- CD36 (CD36 molecule (CD36 blood group))
- MDM2 (MDM2 proto-oncogene)
- LOC100130075
- CPM (carboxypeptidase M)
- FAM133B (family with sequence similarity 133 member B)
- CDK6 (cyclin dependent kinase 6)
